Organism: Homo sapiens
Source: Harmonizome dataset GO Cellular Component Annotations 2023
Set type: cellular component
Association: gene-cellular component associations from curated gene annotations
Measurement: association by literature curation

Genes (1):
ATP12A

Gene list: potassium:proton exchanging ATPase complex
A protein complex that possesses hydrogen:potassium-exchanging ATPase activity; characterized in animal cells, where it maintains ionic gradients of K+ at the expense of ATP hydrolysis; The complex contains two obligatory subunits, the catalytic alpha subunit and a glycosylated beta subunit; two additional subunits, gamma and channel-inducing factor (CHIF), may also be present. (Gene Ontology, GO_0005889)
Link: http://amigo.geneontology.org/amigo/term/GO:0005889
